microRNA set: GO0005826 actomyosin contractile ring
Species: Homo sapiens
Database: miEAA, miRWalk GO mature

microRNAs (16):
hsa-miR-149-5p, hsa-miR-192-5p, hsa-miR-124-3p, hsa-miR-503-5p, hsa-miR-455-3p, hsa-miR-9-5p, hsa-miR-215-5p, hsa-miR-484, hsa-miR-193b-3p, hsa-miR-1296-5p, hsa-miR-424-5p, hsa-miR-324-3p, hsa-miR-92a-3p, hsa-miR-331-3p, hsa-miR-23a-3p, hsa-miR-877-3p
